# Thoracic aorta calcification

Organism: Homo sapiens
Source: Human Phenotype Ontology gene annotations

An accumulation of calcium and phosphate in arteries with mineral deposits in the intimal or medial layer of the vessel wall in the thoracic aorta.

Genes with this phenotype in their diseases (5):
- GATA5 (GATA binding protein 5): Familial bicuspid aortic valve (ORPHA:402075, very frequent)
- NKX2-5 (NK2 homeobox 5): Familial bicuspid aortic valve (ORPHA:402075, very frequent)
- NOTCH1 (notch receptor 1): Familial bicuspid aortic valve (ORPHA:402075, very frequent)
- ROBO4 (roundabout guidance receptor 4): Familial bicuspid aortic valve (ORPHA:402075, very frequent)
- SMAD6 (SMAD family member 6): Familial bicuspid aortic valve (ORPHA:402075, very frequent)

Further genes annotated to more specific terms (1):
- IFIH1 (interferon induced with helicase C domain 1)

Identifier: HP:0004962
Parent terms: is a Calcification of the aorta
Child terms with annotated genes: Aortic arch calcification (1)
